# exocrine pancreas

Organism: Danio rerio
Source: FishEnrichr library Phenotype GeneRIF
Set type: genes linked to the term through PubMed papers that mention both

Genes (9):
- nr5a2 (nuclear receptor subfamily 5, group A, member 2)
- cftr (CF transmembrane conductance regulator)
- ptf1a (pancreas associated transcription factor 1a)
- jag2b (jagged canonical Notch ligand 2b)
- leg1.1 (liver-enriched gene 1, tandem duplicate 1)
- epas1b (endothelial PAS domain protein 1b)
- lnx2b (ligand of numb-protein X 2b)
- jag1b (jagged canonical Notch ligand 1b)
- lnx2a (ligand of numb-protein X 2a)
